# TG(20:1(11Z)/24:1(15Z)/22:6(4Z,7Z,10Z,13Z,16Z,19Z))

Organism: Homo sapiens
Source: Harmonizome dataset HMDB Metabolites of Enzymes
Set type: metabolite
Association: protein-metabolite associations by manual literature curation
Measurement: association by literature curation

Genes (34):
CETP, P4HB, PNLIPRP1, CPT1A, CPT1B, SLC27A1, DGAT2, LIPE, CD36, MTTP, APOA5, APOA1, PNLIPRP2, MGLL, CES1, PNPLA4, LIPA, MOGAT3, APOB, PLB1, LPL, APOE, LIPG, MOGAT1, PNPLA3,
APOC3, MOGAT2, LIPC, PNLIP, CEL, APOA4, CPT2, LIPF, DGAT1

Link: http://www.hmdb.ca/metabolites/HMDB50583
